Organism: Homo sapiens
Source: Orphanet rare diseases and associated genes

Associated genes (1):
- HEXB (hexosaminidase subunit beta): disease-causing germline mutation(s) (loss of function), PMID:20798201

Disease: Sandhoff disease, adult form
Identifier: ORPHA:309169
Parent terms: is a Sandhoff disease
